Organism: Danio rerio
Source: FishEnrichr library Phenotype GeneRIF Predicted zscore
Set type: genes predicted for the term from their co-expression with genes already linked to it

Genes (88):
- ackr3b (atypical chemokine receptor 3b)
- dpy30 (dpy-30 histone methyltransferase complex regulatory subunit)
- ddx39ab (DExD-box helicase 39Ab)
- cyp26a1 (cytochrome P450 family 26 subfamily A member 1)
- msgn1 (mesogenin 1)
- bmp2b (bone morphogenetic protein 2b)
- cdon (cell adhesion associated, oncogene regulated)
- snw1 (SNW domain containing 1)
- tfap2a (transcription factor AP-2 alpha)
- selenoh (selenoprotein H)
- crabp2b (cellular retinoic acid binding protein 2, b)
- six6b (SIX homeobox 6b)
- sparc (secreted protein, acidic, cysteine-rich (osteonectin))
- col10a1a (collagen, type X, alpha 1a)
- fzd2 (frizzled class receptor 2)
- fzd7b (frizzled class receptor 7b)
- tbxta (T-box transcription factor Ta)
- wnt5b (wingless-type MMTV integration site family, member 5b)
- sae1 (SUMO1 activating enzyme subunit 1)
- dld (deltaD)
- net1 (neuroepithelial cell transforming 1)
- dkc1 (dyskerin pseudouridine synthase 1)
- hes6 (hes family bHLH transcription factor 6)
- sox9a (SRY-box transcription factor 9a)
- dlx3b (distal-less homeobox 3b)
- qkia (QKI, KH domain containing, RNA binding a)
- boc (BOC cell adhesion associated, oncogene regulated)
- ism1 (isthmin 1)
- fzd7a (frizzled class receptor 7a)
- ssrp1a (structure specific recognition protein 1a)
- foxc1b (forkhead box C1b)
- serpinh1b (serpin peptidase inhibitor, clade H (heat shock protein 47), member 1b)
- dla (deltaA)
- znf503 (zinc finger protein 503)
- elavl1a (ELAV like RNA binding protein 1a)
- arf1 (ARF GTPase 1)
- id1 (inhibitor of DNA binding 1, HLH protein)
- wls (Wnt ligand secretion mediator)
- cdh2 (cadherin 2, type 1, N-cadherin (neuronal))
- foxc1a (forkhead box C1a)
- smarca4a (SWI/SNF related BAF chromatin remodeling complex subunit ATPase 4a)
- fgf10a (fibroblast growth factor 10a)
- vox (ventral homeobox)
- arf5 (ADP-ribosylation factor 5)
- eif1axb (eukaryotic translation initiation factor 1A X-linked b)
- tp53 (tumor protein p53)
- lfng (LFNG O-fucosylpeptide 3-beta-N-acetylglucosaminyltransferase)
- tbx16 (T-box transcription factor 16)
- cdkn1ca (cyclin dependent kinase inhibitor 1Ca)
- dvl2 (dishevelled segment polarity protein 2)
- snu13b (SNU13 homolog, small nuclear ribonucleoprotein b (U4/U6.U5))
- snai1a (snail family zinc finger 1a)
- sdc2 (syndecan 2)
- ifitm5 (interferon induced transmembrane protein 5)
- ccnd1 (cyclin D1)
- gpc4 (glypican 4)
- psenen (presenilin enhancer, gamma-secretase subunit)
- nog1 (noggin 1)
- rbmx (RNA binding motif protein X-linked)
- hdac1 (histone deacetylase 1)
- gli2a (GLI family zinc finger 2a)
- ryk (receptor like tyrosine kinase)
- rac1a (Rac family small GTPase 1a)
- her7 (hairy and enhancer of split related-7)
- gata2a (GATA binding protein 2a)
- pax9 (paired box 9)
- dlx5a (distal-less homeobox 5a)
- yap1 (Yes1 associated transcriptional regulator)
- pbx4 (pre-B-cell leukemia transcription factor 4)
- apela (apelin receptor early endogenous ligand)
- bmper (BMP binding endothelial regulator)
- ephb4b (eph receptor B4b)
- etv5b (ETS variant transcription factor 5b)
- fbl (fibrillarin rRNA 2'-O-methyltransferase)
- ybx1 (Y box binding protein 1)
- sox11a (SRY-box transcription factor 11a)
- smo (smoothened, frizzled class receptor)
- znf703 (zinc finger protein 703)
- ewsr1a (EWS RNA binding protein 1a)
- cdx4 (caudal type homeobox 4)
- pcdh18b (protocadherin 18b)
- sox2 (SRY-box transcription factor 2)
- her1 (hairy-related 1)
- mmp14a (matrix metallopeptidase 14a (membrane-inserted))
- ube2ia (ubiquitin-conjugating enzyme E2Ia)
- ajuba (ajuba LIM protein)
- smad1 (SMAD family member 1)
- amotl2a (angiomotin like 2a)

Gene list: retinoic acid receptor signaling pathway
